Organism: Drosophila melanogaster
Source: FlyBase gene groups

Members (12):
- Arp6 (Actin-related protein 6)
- Bap55 (Brahma associated protein 55kD)
- Brd8 (Bromodomain containing 8)
- DMAP1 (DNA methyltransferase 1 associated protein 1)
- dom (domino)
- Gas41 (Gas41)
- Hcf (Host cell factor)
- MRG15 (MORF-related gene 15)
- MrgBP (MRG/MORF4L binding protein)
- pont (pontin)
- rept (reptin)
- YL-1 (YL-1)

Gene group: Swr1 complex (SWR1)
Identifier: FBgg0001790
